GO term: chemokine (C-C motif) ligand 5 binding
Species: Macaca mulatta
Database: Gene Ontology annotations
Description: Binding to chemokine (C-C motif) ligand 5.
Identifier: GO:0071791
Synonyms: CCL5 binding; RANTES binding; Regulated upon Activation, Normal T-cell Expressed, and Secreted binding
Parent terms: is a C-C chemokine binding
Aspect: molecular function
Evidence codes: IBA biological aspect of ancestor; IEA electronic annotation

Genes annotated directly (2):
- CCR1 (C-C motif chemokine receptor 1): enables, IBA; IEA
- CCR5 (C-C motif chemokine receptor 5): enables, IBA; IEA
